Set: regulation of skeletal muscle cell differentiation
Species: Homo sapiens
Database: Harmonizome dataset GO Biological Process Annotations 2023
Description: Any process that modulates the frequency, rate or extent of skeletal muscle cell differentiation. (Gene Ontology, GO_2001014)
Link: http://amigo.geneontology.org/amigo/term/GO_2001014
Set type: biological process
Association: gene-biological process associations from curated gene annotations
Measurement: association by literature curation

Genes (9):
- BMAL1 (basic helix-loop-helix ARNT like 1)
- DDX17 (DEAD-box helicase 17)
- DDX5 (DEAD-box helicase 5)
- GPC1 (glypican 1)
- KLHL41 (kelch like family member 41)
- MEF2C (myocyte enhancer factor 2C)
- MYOCD (myocardin)
- NR1D2 (nuclear receptor subfamily 1 group D member 2)
- UQCC2 (ubiquinol-cytochrome c reductase complex assembly factor 2)
